Organism: Homo sapiens
Source: Harmonizome dataset GO Biological Process Annotations
Set type: biological process
Association: gene-biological process associations from curated gene annotations
Measurement: association by literature curation

Genes (212):
A2M, ABCA1, ABL2, ABR, ABRA, ADGRG1, ADRA1A, AKAP13, ALS2, APOA1, APOC3, APOE, ARAP1, ARAP2, ARAP3, ARF6, ARHGAP1, ARHGAP10, ARHGAP11A, ARHGAP11B, ARHGAP12, ARHGAP15, ARHGAP17, ARHGAP18, ARHGAP19,
ARHGAP20, ARHGAP22, ARHGAP23, ARHGAP24, ARHGAP25, ARHGAP26, ARHGAP29, ARHGAP30, ARHGAP31, ARHGAP32, ARHGAP33, ARHGAP35, ARHGAP36, ARHGAP39, ARHGAP4, ARHGAP44, ARHGAP45, ARHGAP5, ARHGAP6, ARHGAP8, ARHGAP9, ARHGDIA, ARHGDIB, ARHGDIG, ARHGEF11,
ARHGEF12, ARHGEF16, ARHGEF17, ARHGEF18, ARHGEF2, ARHGEF3, ARHGEF6, ARHGEF7, ARHGEF9, ARRB1, BCL6, BCR, CAMK2D, CDC42, CDON, CHN1, CHN2, COL3A1, CSF1, CUL3, DAB2IP, DENND1A, DENND4B, DEPDC1B, DEPDC7,
DGKI, DGKZ, DLC1, ECT2, EPO, EPS8L1, EPS8L2, F2R, F2RL1, FAM13A, FAM13B, FBP1, FGD1, FGD2, FGD3, FGD4, FGF10, FLCN, FLOT1, FOXM1, GDI1, GDI2, GMIP, GPR55, HRAS,
ICMT, IGF1, INPP5B, ITGA3, ITGB1, ITPKB, ITSN1, KALRN, KANK1, KCTD13, KIF14, KITLG, KRAS, LPAR1, LPAR2, MADD, MAP2K1, MAPKAP1, MCF2, MCF2L, MFN2, MMD2, MYO9A, MYO9B, MYOC,
NET1, NF1, NGEF, NOTCH2, NRAS, NRG1, NTRK1, NUP62, OBSCN, OCRL, OGT, OPHN1, PDCD10, PIK3R2, PLCE1, PLEKHG2, PLEKHG5, PPP2CB, RABGEF1, RAC1, RAC2, RAC3, RACGAP1, RAF1, RALBP1,
RALGPS1, RAPGEF1, RASA1, RASA2, RASA3, RASA4, RASAL1, RASAL2, RASAL3, RASGEF1A, RASGRF1, RASGRF2, RASGRP4, RELN, RHOA, RHOB, RHOBTB1, RHOBTB2, RHOC, RHOD, RHOF, RHOG, RHOH, RHOJ, RHOQ,
RHOT1, RHOT2, RHOU, RHOV, SCAI, SGSM3, SH2B2, SHOC2, SLIT2, SOS1, SOS2, SPRY1, SPRY2, SQSTM1, SRGAP1, SRGAP2, SRGAP3, SSX2IP, STAMBP, STARD13, STARD8, STMN3, SYDE1, SYDE2, SYNGAP1,
TAGAP, TIAM1, TIAM2, TIMP2, TNFAIP1, TNK1, TRIM67, TRIO, TRIP10, VAV1, VAV2, VAV3

Gene set: regulation of small gtpase mediated signal transduction
Any process that modulates the frequency, rate or extent of small GTPase mediated signal transduction. (Gene Ontology, GO_0051056)
Link: http://amigo.geneontology.org/amigo/term/GO:0051056
